polycythemia
Mus musculus, Alliance of Genome Resources disease annotations

A bone marrow disease characterized by an increased number of red blood cells in the bloodstream resulting in thicker blood and reduced blood flow.

Identifier: DOID:8432
Synonyms: erythrocythemia; erythrocytoses; Erythrocytosis; polycythemias
Parent terms: is a bone marrow disease; is a hematopoietic system disease
Child terms with annotated genes: hypermanganesemia with dystonia 1 (1); primary polycythemia (24); acquired polycythemia (2)
Evidence codes: IEA electronic annotation

Associated genes (12):
- Hbb-bs (hemoglobin, beta adult s chain): implicated via orthology, IEA based on HBB (Hsa)
- Hbb-bt (hemoglobin, beta adult t chain): implicated via orthology, IEA based on HBB (Hsa)
- Hbb-bh2 (hemoglobin beta, bh2): implicated via orthology, IEA based on HBB (Hsa)
- Gata1 (GATA binding protein 1): marker via orthology, IEA based on Gata1 (Rno)
- Egln1 (egl-9 family hypoxia-inducible factor 1): implicated via orthology, IEA based on EGLN1 (Hsa)
- Epor (erythropoietin receptor): implicated via orthology, IEA based on EPOR (Hsa) | marker via orthology, IEA based on Epor (Rno)
- Hbb-b1 (hemoglobin, beta adult major chain): implicated via orthology, IEA based on HBB (Hsa)
- Epas1 (endothelial PAS domain protein 1): implicated via orthology, IEA based on EPAS1 (Hsa)
- Ace (angiotensin I converting enzyme): implicated via orthology, IEA based on ACE (Hsa)
- Serpine1 (serine (or cysteine) peptidase inhibitor, clade E, member 1): marker via orthology, IEA based on Serpine1 (Rno)
- Vhl (von Hippel-Lindau tumor suppressor): implicated via orthology, IEA based on VHL (Hsa)
- Hbb-b2 (hemoglobin, beta adult minor chain): implicated via orthology, IEA based on HBB (Hsa)

Further genes annotated to more specific terms (18):
Hba-a2 Cd36 Snx16 Bpgm Jak2 Bcl2l1 Hba-a1 Pxk Elane Gstm1 Gstm2 Epo Gstm3 Sh2b3 Gsr Gstm6 Hfe Slc30a10
